Organism: Drosophila melanogaster
Source: FlyEnrichr library KEGG 2019
Set type: genes taking part in a curated pathway

Genes (30):
fz2, RpS6, CG3764, fz, gig, eIF4EHP, Lamtor3, eIF4B, mio, VhaSFD, Ras85D, S6kII, Pi3K92E, rl, wg, Pdk1, dsh, BHD, Nup44A, mTor, fz3, Sec13, Stlk, CLIP-190, CD98hc,
fz4, Wdr59, Lst8, Skp2, Lamtor2

Gene set: InR
